# hypotrichosis 2

Organism: Homo sapiens
Source: Rat Genome Database disease ontology annotations
Evidence codes: IAGP association of genotype and phenotype

A hypotrichosis that has material basis in a autosomal dominant mutation of the CDSN gene on chromosome 6p21.33.

Genes annotated directly (1):
- CDSN (corneodesmosin): IAGP from OMIM

Identifier: DOID:0110699
Synonyms: HTSS; HTSS1; hypotrichosis simplex of scalp; hypotrichosis simplex of the scalp 1; hypotrichosis, Spanish type; HYPT2
Parent terms: is a autosomal dominant disease; is a hypotrichosis
